BRG1-associated complex
Homo sapiens, Harmonizome dataset CORUM Protein Complexes

Link: http://mips.helmholtz-muenchen.de/genre/proj/corum/complexdetails.html?id=807
Set type: protein complex
Association: protein-protein complex associations from curated complexes
Measurement: association by literature curation

Genes (9):
ARID1A, ACTL6A, SMARCA4, SMARCC1, PRMT5, SMARCD1, SMARCB1, SMARCE1, SMARCC2
